interleukin-17-mediated signaling pathway
Macaca mulatta, Gene Ontology annotations

The series of molecular signals initiated by interleukin-17 binding to its receptor on the surface of a target cell, and ending with the regulation of a downstream cellular process, e.g. transcription.

Identifier: GO:0097400
Synonyms: IL-17-mediated signaling pathway; IL-17-mediated signalling pathway; interleukin-17-mediated signalling pathway
Parent terms: is a cytokine-mediated signaling pathway; part of cellular response to interleukin-17
Aspect: biological process
Evidence codes: IBA biological aspect of ancestor; IEA electronic annotation

Genes annotated directly (1):
- IL17RA (interleukin 17 receptor A): involved in, IBA; IEA

Genes annotated directly: involved in, IBA (6):
IL17RD A0A5F8AIA5 IL17REL IL17RE IL17RB IL17RC

Genes annotated directly: involved in, IEA (9):
- TRAF5 (TNF receptor associated factor 5)
- TRAF2 (TNF receptor associated factor 2)
- NOTCH1 (notch receptor 1)
- USP25 (ubiquitin specific peptidase 25)
- TRAF3IP2 (TRAF3 interacting protein 2)
- TRAF6 (TNF receptor associated factor 6)
- IKBKE (inhibitor of nuclear factor kappa B kinase subunit epsilon)
- IL17F (interleukin 17F)
- IL17A (interleukin 17A)
